interleukin-34-mediated signaling pathway
Bos taurus, Gene Ontology annotations

The series of molecular signals initiated by interleukin-34 binding to its receptor on the surface of a target cell, and ending with the regulation of a downstream cellular process, e.g. transcription.

Identifier: GO:0061514
Parent terms: is a cytokine-mediated signaling pathway
Aspect: biological process
Evidence codes: IEA electronic annotation

Genes annotated directly (1):
- MAPK3 (mitogen-activated protein kinase 3): involved in, IEA
